Eubalaena japonica: curated Gene Ontology annotations
Source: UniProt-GOA
Evidence codes: ISS sequence or structural similarity

mitochondrial inner membrane (cellular component, GO:0005743)
- MT-ND4L (NADH-ubiquinone oxidoreductase chain 4L): located in, ISS
- MT-CYB (Cytochrome b): located in, ISS

respiratory chain complex I (cellular component, GO:0045271)
- MT-ND4L: part of, ISS

NADH dehydrogenase (ubiquinone) activity (molecular function, GO:0008137)
- MT-ND4L: enables, ISS
